# mRNA splicing, via spliceosome

Organism: Candida albicans SC5314
Source: Gene Ontology annotations
Aspect: biological process
Evidence codes: IBA biological aspect of ancestor; IEA electronic annotation; IGI genetic interaction; ISO sequence orthology

The joining together of exons from one or more primary transcripts of messenger RNA (mRNA) and the excision of intron sequences, via a spliceosomal mechanism, so that mRNA consisting only of the joined exons is produced.

Genes annotated directly (10):
- SNR6 (ncRNA): acts upstream of or within, ISO PMID:17956975
- C2_04070C_A: acts upstream of or within, ISO PMID:17956975
- CR_00500C_A: acts upstream of or within, ISO PMID:17956975
- SNP1: acts upstream of or within, ISO PMID:17956975 | involved in, IBA
- CAALFM_C305940CA (uncharacterized protein): acts upstream of or within, ISO PMID:17956975 | involved in, IBA
- CAALFM_C108890CA (U2 snRNP complex subunit): acts upstream of or within, ISO PMID:17956975 | involved in, IBA
- SMX4 (U4/U6-U5 snRNP complex subunit): acts upstream of or within, IGI with SGD:S000006434 PMID:20949076 | involved in, IBA
- C4_06180C_A: acts upstream of or within, ISO PMID:17956975
- CR_03190C_A: acts upstream of or within, ISO PMID:17956975
- PRP42 (mRNA splicing protein): acts upstream of or within, ISO PMID:17956975

Genes annotated directly: acts upstream of or within, IEA | involved in, IBA (8):
CAALFM_C104990CA, CAALFM_C112750CA, CAALFM_C303330CA, CAALFM_C503110CA, PRP19, PRP3, SYF1, TRY2

Genes annotated directly: acts upstream of or within, IEA (4):
- PRP45 (mRNA splicing protein)
- SLU7 (mRNA splicing protein)
- PRP8 (U4/U6-U5 snRNP complex subunit)
- CAALFM_C300100WA (mRNA splicing protein)

Genes annotated directly: involved in, IBA (38):
- CWC22 (U2-type spliceosomal complex subunit)
- CAALFM_C300500CA (mRNA splicing protein)
- PRP4
- FAL1 (ATP-dependent RNA helicase)
- HUB1
- BUD31 (U2 snRNP complex subunit)
- CAALFM_C500920WA (U4/U6-U5 snRNP complex subunit)
- SMB1
- CAALFM_C105220CA (uncharacterized protein)
- CAALFM_C305150WA (uncharacterized protein)
- CAALFM_C200280CA (U2-type spliceosomal complex subunit)
- CAALFM_C300660WA (U2 snRNP complex subunit)
- CAALFM_C502810WA (U4/U6-U5 snRNP complex subunit)
- CEF1 (Cef1p)
- CAALFM_C501930WA (SF3a splicing factor complex subunit)
- YSF3
- PRP40
- SMX2
- SUB2 (ATP-dependent RNA helicase)
- LSM6 (U4/U6-U5 snRNP complex subunit)
- CAALFM_C102090CA (uncharacterized protein)
- CAALFM_C206790WA (U2 snRNP complex subunit)
- LSM5
- DBR1 (RNA lariat debranching enzyme)
- CAALFM_C112670CA (U4/U6-U5 snRNP complex subunit)
- CAALFM_C206650CA (U4/U6-U5 snRNP complex subunit)
- CAALFM_CR02590CA (DEAH-box RNA helicase)
- SNU114 (U5 snRNP GTPase)
- LEA1 (U2 snRNP complex subunit)
- CAALFM_C104120CA (U2 snRNP complex subunit)
- PRP22 (DEAH-box ATP-dependent RNA helicase)
- CAALFM_CR10060WA (U2 snRNP complex subunit)
- SNP3 (Sm-like protein)
- CAALFM_C111300CA (mRNA splicing protein)
- SNU13
- PRP5 (DEAD-box RNA helicase)
- CAALFM_C104790WA (uncharacterized protein)
- CAALFM_C202300WA (U4/U6-U5 snRNP complex subunit)

Further genes annotated to more specific terms (26):
- BRR2
- CAALFM_C102900CA (mRNA splicing protein)
- CAALFM_C111280WA (uncharacterized protein)
- CAALFM_C112630CA (U2-type spliceosomal complex subunit)
- CAALFM_C401280CA (uncharacterized protein)
- CAALFM_C403150WA (mRNA-binding U2 snRNP complex subunit)
- CAALFM_C404930CA (U2-type spliceosomal complex subunit)
- CAALFM_C501310WA (uncharacterized protein)
- CAALFM_C601200WA (uncharacterized protein)
- DBP2 (DEAD-box ATP-dependent RNA helicase)
- EXM2 (Exm2p)
- ISY1 (Isy1p)
- LSM4
- MSL5
- MUD2
- PRP11
- PRP18
- PRP39 (Prp39p)
- SKY1
- SMD1
- SMD2 (mRNA splicing protein)
- SMD3 (mRNA splicing protein)
- SME1
- SNU66
- YHC1
- YPT1 (Rab family GTPase)

Identifier: GO:0000398
Synonyms: nuclear mRNA splicing, via spliceosome
Parent terms: is a RNA splicing, via transesterification reactions with bulged adenosine as nucleophile; is a mRNA processing
Child terms with annotated genes: spliceosomal complex assembly (12); alternative mRNA splicing, via spliceosome (1); spliceosomal snRNP assembly (11); spliceosomal complex disassembly (3); spliceosomal conformational changes to generate catalytic conformation (6); mRNA cis splicing, via spliceosome (24)
